# MP:0002196 absent corpus callosum

Organism: Mus musculus
Source: Enrichr library MGI Mammalian Phenotype 2017
Set type: genes associated with a phenotype

Genes (30):
- Dcc (DCC netrin 1 receptor)
- Akt3 (Akt serine/threonine kinase 3)
- App (amyloid beta precursor protein)
- Arhgap35 (Rho GTPase activating protein 35)
- Bhlhe22 (basic helix-loop-helix family, member e22)
- Cables1 (CDK5 and Abl enzyme substrate 1)
- Casp9 (caspase 9)
- Dclk1 (doublecortin-like kinase 1)
- Draxin (dorsal inhibitory axon guidance protein)
- Efnb1 (ephrin B1)
- Emx1 (empty spiracles homeobox 1)
- Enah (ENAH actin regulator)
- Fezf2 (Fez family zinc finger 2)
- Foxc1 (forkhead box C1)
- Gli3 (GLI-Kruppel family member GLI3)
- Itpr3 (inositol 1,4,5-triphosphate receptor 3)
- Lrp2 (low density lipoprotein receptor-related protein 2)
- Map1b (microtubule-associated protein 1B)
- Marcksl1 (MARCKS-like 1)
- Atr (ataxia telangiectasia and Rad3 related)
- Nfia (nuclear factor I/A)
- Nfib (nuclear factor I/B)
- Nipbl (NIPBL cohesin loading factor)
- Ntn1 (netrin 1)
- Prdm8 (PR domain containing 8)
- Rpgrip1l (Rpgrip1-like)
- Tubb2b (tubulin, beta 2B class IIB)
- Tubb3 (tubulin, beta 3 class III)
- Vax1 (ventral anterior homeobox 1)
- Zfp423 (zinc finger protein 423)
